Organism: Homo sapiens
Source: Probes & Drugs

Targets (4):
- KCNA5 (potassium voltage-gated channel subfamily A member 5): biochemical pActivity 8.05; cellular pActivity 7.96
- KCNE1 (potassium voltage-gated channel subfamily E regulatory subunit 1): cellular pActivity 6.1
- KCNQ1 (potassium voltage-gated channel subfamily Q member 1): cellular pActivity 6.1
- KCND3 (potassium voltage-gated channel subfamily D member 3): biochemical pActivity 5.64

Compound: MK-0448
